Organism: Homo sapiens
Source: Enrichr library Virus-Host PPI P-HIPSTer 2020
Set type: human proteins that interact, or are predicted to interact, with a virus or viral protein
Resource: http://phipster.org/

Genes (41):
AFG2B, ATAD1, ATAD3A, ATAD3C, ATM, BRCA1, FIGNL1, FIGNL2, FN1, GRB2, KATNA1, KATNAL1, KATNAL2, NVL, PEX1, PSMC1, PSMC2, PSMC3, PSMC4, PSMC5, PSMC6, RUVBL1, RUVBL2, SFN, SIRT1,
SPG7, SRC, STAT1, STAT3, TAP2, TK1, TRIP13, UBC, VCP, YME1L1, YWHAB, YWHAE, YWHAG, YWHAH, YWHAQ, YWHAZ

Set: Vaccinia virus Ankara putative ATPase.
